Orf virus ORF108 DNA packaging protein/ATPase
Homo sapiens, Enrichr library Virus-Host PPI P-HIPSTer 2020

Set type: human proteins that interact, or are predicted to interact, with a virus or viral protein
Resource: http://phipster.org/

Genes (32):
EZR, TAP2, VCP, SFN, ABCC8, LILRB1, STAT1, YWHAE, FN1, PLS3, CFTR, TARS1, SUMO2, YWHAH, TAP1, ATM, SRC, YWHAB, YWHAG, APP, ITGA4, RAD23B, STAT3, MSN, GRB2,
YWHAZ, UBD, SUMO1, UBC, YWHAQ, TK1, HSPA4
